cellular response to radiation (GO:0071478)
Rattus norvegicus, miEAA, GO Annotations indirect mature

microRNAs (3):
- rno-miR-139-5p
- rno-miR-29a-3p
- rno-miR-30a-5p
